Organism: Homo sapiens
Source: Harmonizome dataset TargetScan Predicted Nonconserved microRNA Targets
Set type: microRNA
Association: target gene-microRNA associations predicted using nonconserved miRNA seed sequences
Measurement: association by computational motif search

Genes (308):
ARFIP2, NEURL1, MTMR8, SCGB2A1, CRISP3, THRSP, HAUS6, KCNJ16, SH3BP5, HSD11B2, ATP10D, SPMIP8, IDS, ACTR2, TSEN2, OPHN1, CNKSR1, ERC2, ZNF229, LHFPL5, NPSR1, WBP1L, C11orf16, ARHGAP20, PEX6,
TBXA2R, ZNF337, COQ4, CCDC81, WNK1, SDHC, PLXNB1, PGBD2, C22orf39, CEP44, C14orf180, ADAM17, RPUSD4, KCNIP2, CXCL5, OSTM1, PPP1R35, ING4, HSD3B7, SECISBP2, AKR1D1, TMEM220, STAC, NUDT3, UNC13B,
DNAJB11, PRDX2, ZNF285, POU5F2, PATE2, MORC3, GATC, FAM110C, OTUB2, CD5L, RNF122, RPS10-NUDT3, SDR42E1, AP1G2, IGFBP4, LRP1, NHLH1, DYNAP, MIGA1, SLC19A4P, CHTF8, KCNJ5-AS1, C7, TUBB1, STRADA,
KRT35, KRR1, FAM151B, CREBRF, TEF, PHKG1, ANKRD44, SLC28A1, EXOC6, PPFIA1, NCAM1, SYT9, PRKCB, ACAN, KCNAB1, NTRK2, SYT12, P2RY1, KDM2B, CCDC141, IL17RD, ACACA, CBR4, PARD3B, FUT8,
PTK7, RTN4IP1, CAAP1, PRKACB, SEMA4B, C1orf216, DIXDC1, SNX19, FAM216B, DGKB, FKBP7, PCGF2, SLC25A25, STX1A, RPL22L1, HSPH1, SAMD9L, RAG1, EXOC1, CDS1, VANGL2, MUS81, TNNI1, CD177, GDA,
DFFB, SERINC5, SNX25, CATSPER2, C21orf91, CASP8, SLC47A1, ELP1, ZNF507, DAZL, GCNT3, ZNF35, UHRF2, TLCD5, GHSR, ANK1, NDNF, BET1L, MAX, ABHD5, IGSF11, TAF11, CRELD1, OGA, TMEM51,
GRIPAP1, PRND, ZNF425, ASB2, CES5A, ATP8A1, CSKMT, JAG1, AKT3, ZNF518A, TKFC, COLEC11, NMNAT3, AGPAT1, ZFP90, THY1, ZNF629, PLEKHH2, MET, ARL11, ADGRL1, TIGAR, TRIM27, UNC5D, POLR1F,
HEATR6, CCNT2, CALCR, UBR1, SLC7A6OS, ANKRD1, GALNT10, PAFAH1B2, ITGAL, DST, FN1, BDKRB2, HLA-DRB3, ELL2, TRIM41, DCX, COL6A1, RAD52, KIDINS220, ABTB1, ENDOU, FLVCR2, TULP4, MRPL35, TMEM245,
GRID1, AGAP2, EVPLL, ZNF576, SIN3A, GCAT, SERTAD2, DGCR2, ZBED4, MTCP1, SCNN1A, RGS17, EOMES, HLA-DRB1, DCAF11, ZNF286A, BMP7, ZNF286B, DERL3, PLEKHB2, SORD, ACSS3, LCE1B, NEK7, SPG7,
BCDIN3D, RRP36, NRSN2, TEAD2, ZBTB8B, ANK2, CEP68, ZBTB47, KAT5, CACNB4, LRRC27, ESYT1, ATG10, C2orf68, FERRY3, ZFAND6, SLC39A10, MSTO1, CDCA5, DNAJC10, CALHM5, GNB1, CNTLN, KRTAP17-1, IL1R1,
MRGBP, PPP1R3B, ZNF385B, ALDOB, GIPC3, PRPH2, PTH2R, PDZD4, CEBPG, ITGB7, SIGLEC12, FBXO4, GFOD2, DAG1, PCSK5, HMGB3, CREB3, SUSD4, SLC8A3, RBM10, UBAP2L, HMGCL, ZNRF1, GFRA1, NFS1,
BAG1, ANKRD18A, BHLHE40, FRAT1, MRPL55, APOL6, STXBP1, TRIM65, MARCHF4, CELF5, BACC1, MPEG1, ZNF473, GPR15LG, ST7L, BLK, FBXO17, ZNF490, LY6K, NLRP1, MTMR3, OARD1, SF3A1, JAK2, FLT4,
PXMP4, GDF5, COQ3, CRK, LINC02914, ZBED2, PPM1M, GANAB

Gene list: hsa-miR-4687-5p
Link: http://www.targetscan.org/cgi-bin/targetscan/vert_70/targetscan.cgi?mirg=hsa-miR-4687-5p
